# mle (maleless)

Organism: Drosophila melanogaster
Source: ChIP-Atlas target genes
Method: ChIP-seq peaks within 1 kb of the transcription start site, averaged over public experiments; at most 1,000 genes are listed

Genes ranked by mean peak score (1000):
ORY, CG43711, CG15767, Rab35, Gbeta13F, JYalpha, nod, S6KL, CG32809, Paics, CG4645, e(r), CG44437, CG34434, Tomosyn, CG12581, CG8097, wapl, ph-d, CG32801, CG8661, Coa8, Trf4-1, CG12112, bbx,
CG1801, Hmt4-20, AMPKalpha, lic, hep, Cyp4ae1, nej, g, AlkB, shop, htk, CG17698, TM4SF, CG15211, sws, Sik2, mRpL14, bcn92, Ubi-p5E, Ppt1, Ogg1, CG15247, CG15201, dod, Ste12DOR,
Dbct, CG15027, Ste:CG33247, Ste:CG33237, Smyd3, Lamtor5, Ste:CG33239, CG7024, xmas, CG14212, Ste:CG33243, Tao, CG32820, Nup153, CG9784, wcy, CG14227, tun, CG8249, Ste:CG33238, CG33502, CG32857, CG32500, CG1529, ric8a,
ben, CG1142, Pp2B-14D, CG17600, CG17598, Pp1-Y1, CG1354, CG2533, Ste:CG33245, Ste:CG33244, Reg-2, SK, CG32681, CG14818, His3:CG33830, His3:CG33827, His3:CG33824, His3:CG33821, His3:CG33818, His2B:CG33904, His2B:CG33898, His2B:CG33896, His2B:CG33894, His2B:CG33892, His2B:CG33890,
His2B:CG33868, SteXh:CG42398, Osi19, CG7900, CG8939, His4:CG33909, His4:CG33905, His4:CG33903, His4:CG33901, His4:CG33889, His4:CG33887, His4:CG33885, His4:CG33883, His4:CG31611, His3:CG33866, His3:CG33863, His3:CG33860, His3:CG33857, His3:CG33854, His3:CG33851, His3:CG33848, His3:CG33845, His3:CG33842, His3:CG33839, His3:CG33836,
His3:CG33833, His3:CG33815, His3:CG33812, His3:CG33809, His3:CG33806, His3:CG33803, His3:CG31613, Hsp27, PRL-1, CG2256, amx, CG32573, Ste:CG33246, CG3842, Mbs, Ste:CG33242, Ste:CG33241, Maf1, Diap1, Mitf, CG42512, Hers, Ste:CG33236, CG33640, Hsp26,
RpL5, EndoGI, tty, fliI, Mvb12, Jheh2, Snoo, CG11360, Tango5, His2A:CG33865, His2A:CG33862, His2A:CG33850, His2A:CG33847, His2A:CG33844, His2A:CG33841, His2A:CG33838, His2A:CG33835, His2A:CG33832, Rpt6, Hsp23, His2A:CG33829, His2A:CG33826, His2A:CG33823, His2A:CG33820, His2A:CG33817,
His2A:CG33814, His2A:CG33808, His2A:CG31618, His2B:CG33910, His2B:CG33908, His2B:CG33906, His2B:CG33902, His2B:CG33900, His2B:CG33888, His2B:CG33886, His2B:CG33884, His2B:CG33880, His2B:CG33878, His2B:CG33870, His2B:CG17949, Chc, Sdic2, Ubi-p63E, nocte, MFS10, CG17490, CG14200, raw, cindr, l(1)G0320,
Tlk, dx, RpL7A, Ste:CG33240, dome, Ubqn, Muc26B, Ir10a, CG11883, S6kII, brv3, Pi4KIIIalpha, HDAC6, CG9114, mof, grn, Galphai, His4:CG33899, His4:CG33897, His4:CG33895, His4:CG33893, His4:CG33891, Remo, Sdic4, ro,
T48, His4:CG33869, CG42788, His1:CG33813, His1:CG31617, CG2889, CG32767, tinc, Slmap, Alg1, Pfrx, jub, eca, CG32939, CG18542, CG5608, His4:CG33875, His4:CG33873, His4:CG33871, CG46302, CG40439, cta, CG14692, bnl, CG1077,
pico, Nup205, wisp, waw, His1:CG33864, His1:CG33849, His1:CG33846, His1:CG33843, His1:CG33840, His1:CG33837, His1:CG33801, wap, Usp2, His4:CG33907, Moe, nrv1, png, Pomp, capt, Tango14, SdicB, SdicA, Sdic3, kl-5, 4E-T,
Spf45, RhoGAP18B, Cortactin, CG3651, CG14787, tsh, CG11178, ND-AGGG, CkIIbeta, unc, CG15445, Prosalpha1, Prosalpha1R, CG42376, Top1, CG32816, CG9616, His2A:CG33859, His2A:CG33856, His2A:CG33853, snRNP-U1-C, gukh, AGO2, eIF2Bepsilon, Ocrl,
His2B:CG33882, CG17883, CG15431, CG12822, Atg10, Hsp22, CG4461, cyr, CG2120, CG13369, CPT2, CG40191, cac, His2B:CG33876, His2B:CG33874, His2B:CG33872, Elp6, kek1, DnaJ-1, Dic1, BCL7-like, Gmap, psq, crc, Mondo,
gpp, Dmtn, Septin1, Syx16, aux, zf30C, Df31, VhaSFD, bun, Pits, pnr, rno, mri, CG6231, sick, Prx6c, CG4768, CG2924, CG14676, amn, mIF2, Hsp70Ba, anox, SLIRP1, PGAP5,
CG11151, RpS15Aa, CG15747, step, CG1416, Act5C, ERp44, CG3632, CG18853, CG1532, p24-2, Unc-115b, Ssk, CG15432, Rbp1-like, Cyp309a1, stwl, Meltrin, CG3919, THADA, CG9902, Ntf-2, srp, CG7231, ush,
CG15221, CG1764, UQCR-14, Dd, CG1486, Cnot4, drongo, EMC2B, mldr, Rpt4, mib1, CG9444, CG31038, Prp5, Polr1E, CG12608, Socs16D, Nedd4, Lrch, CLIP-190, RpL21, CG17486, udd, Gss2, Gss1,
Cul4, scf, RhoGAP16F, Parp1, zpg, Rexo5, firl, AnxB9, kibra, Xbp1, Su(var)2-HP2, Sec61beta, Hmg-2, CG12236, Hsp68, CG6000, rudhira, Snx27, His4:CG33881, His4:CG33879, His4:CG33877, RpL7, Ripalpha, RhoGAP19D, CG7465,
CG1812, CG17574, TER94, Vha55, Snx3, CG10011, Rh5, eIF2alpha, Ufd1, NaPi-III, Idh3a, CoRest, mnb, CG6788, pkaap, glec, crp, Men-b, Fie, CG6051, BTBD9, Atg8a, CG32512, toc, fy,
emb, CG45494, CG45493, CG45488, CG43784, wuho, Top3beta, CG41128, Sema1a, rut, mtSSB, sty, Cth, DPCoAC, CG5180, CG7381, CG7091, CG43844, CG11596, kay, Spf30, kuz, Sfp24F, Mapmodulin, CG9896,
B4, Abl, vilya, dwg, unc-5, nanos, CG11779, RpS28b, Mhcl, Akt, CG12885, hoip, Secp43, Pka-C1, ND-B8, Tm1, LysD, CG3520, Cyt-c1, inv, klar, RpL15, CG33509, BORCS6, nsl1,
cactin, Pxn, Pp4-19C, Mnr, Acyp2, NFAT, CG9948, CG10077, SmD3, Sgt, RanBPM, Oda, Klp98A, BicD, Sec16, PAN3, CG32486, CG1824, ctrip, CG31089, robo2, ATbp, shot, Wdr62, Paip2,
CG8468, Set2, ND-13B, CG33493, CG1998, fs(1)h, bug, RpS3, Diap2, Adss, alphaTub84B, Sar1, Rho1, Hsc70-4, CG8414, tko, Hsc70-3, anne, RpS19a, Rok, wb, RpS28a, Mgat2, Axn, CG42395,
lt, COX7AL2, CG1622, Xpc, mtgo, Bsg, wg, RpL10, NK7.1, CG4849, CG31253, CG31131, Cul5, Bicra, Mrp4, CG8152, CG7126, AP-1-2beta, fig, RpL41, NaCP60E, Mvd, yata, rdgA, emc,
Mgstl, ATPsyngamma, pyd, Tsp42Ee, Tsp42Ed, CG4496, CG18135, Atg16, Hsp70Ab, Hsp70Aa, CheA29a, CG43861, PlexB, RpS10a, Cdep, atos, CG5953, AdamTS-A, ttm3, Ptp61F, CG15482, 312, Tsp96F, SppL, Jon99Ciii,
su(sable), Tim17b, Strica, Ndc80, Dredd, CG13306, BthD, Hsp70Bc, Polr1D, her, Trpgamma, NijB, IP3K2, CG5674, CG46309, CG42680, CG32249, CG32248, MFS17, eas, chn, Ser, vir-1, Ccz1, drn,
CG43675, Ugt316A1, Sfxn2, RpS7, Cpr35B, CG3408, eEF2, Notum, CG43397, CG12902, Wwox, Spx, Rbcn-3A, Cdc23, CG31683, CG18858, dachs, Ype, TwdlB, Rm62, CG5895, CG1662, homer, fdl, Spn,
HmgZ, CG10417, Alg-2, Scm, Kdm2, Dh44, ABCD, tai, lawc, alphaTub84D, Trf2, Cbl, CG8160, CG42524, CG15461, CG14837, Act42A, l(2)34Fd, Rab14, inc, Yeti, Su(H), Orp8, CG31223, sno,
bin, z, boi, RhoGAP92B, Ing3, CG34462, CG17528, spin, mRpL53, eff, alt, RpS26, CG7655, CG33155, CG31279, CG14377, CG14374, AGO1, ttm50, Prx2, CG2712, Tgi, SPARC, RNaseX25, CG43291,
mei-P26, Hsp70Bbb, moody, Sin3A, Pfdn4, CG6163, CG31522, CG1888, CG13060, CG13041, Amph, xit, Nf-YC, His1:CG33852, His1:CG33807, His1:CG33804, eIF2A, ck, CG33679, CG10433, CG6125, tara, Thor, PPO2, CG9331,
CG42249, Prtl99C, CtBP, Sox14, Muc30E, MCU, His3.3B, Csk, c12.2, c12.1, SmB, RpL23A, Pax, Men, Eip63E, Camta, CG7377, CG32982, twz, Mfe2, CG12290, lola, Rnb, Drice, CG9215,
mam, Jra, spi, Pino, lmgB, lmgA, lace, CG45491, CG45489, CG45486, ssp, nclb, grh, bbg, Snx17, RpLP0, RpL6, Ret, PH4alphaSG2, Oatp74D, NUCB1, Jon99Fi, Eip75B, Ak1, CycK,
Ccp84Aa, CG9997, CG7130, CG6333, CG4362, CG32188, CG31624, CG30016, CG30015, zfh1, Vps16A, TrpRS, Hr39, CG31626, tou, rl, phr, bves, Stt3A, RhoGAPp190, CycT, eIF4A, Rpn13, CtsL1, IntS6,
E(spl)m3-HLH, Rtel1, vri, larp, l(1)G0196, kermit, jvl, dunk, dimm, dbf, Vsx2, Tsp42Ea, Surf1, Rab21, Mob2, Prx4, Idgf6, Coa7, Ccp84Ad, CG32266, CG32189, CG30159, CG14454, wgn, Nepl8,
BuGZ, alph, Ire1, CycB, CG31687, Mrm2, hry, TfIIEalpha, Sugb, WDR79, Sgs1, CG33233, Art4, ttk, sgl, luna, cu, ced-6, beat-IIa, Sur-8, Socs36E, RPA2, Gug, CG6983, CG34279,
CG2765, CG17681, CCHa2, Rbm13, Gdap2, Cp110, CG12576, RpS2, side, Phf7, pan, ocm, pnt, Top2, Sdic1, Gnpnat, CIA30, CG7650, CG7601, CG6006, CG32369, CG10026, mthl2, dos, bol,
TM9SF3, RpL8, trh, pdm3, chinmo, Unr, Indy, His1:CG33831, His1:CG33828, His1:CG33825, His1:CG33822, His1:CG33819, His1:CG33816, His1:CG33810, Dll, CenG1A, CG9175, CG42566, CG42340, CG3918, CG32453, CG10171, sol, cid, cbc,
Smr, RpL26, Lrr47, Fatp1, CG17746, spir, cnn, Golgin97, CG45487, CG11537, Rtca, CG4199, CG18545, Akap200, Sfp26Ad, His1:CG33861, His1:CG33858, His1:CG33855, Gpdh1, SkpA, CG18810, CG16749, CG12951, CG12655, vari,
tplus3b, mthl4, dlp, Zasp52, Xrp1, Uev1A, UQCR-Q, Sgsh, Sarm, SCAP, RecQ5, Rack1, Npc2h, Npc2g, Mpcp2, Membrin, LysS, InR, Ccp84Ab, CG7849, CG5151, CG43246, CG34250, CG31406, CG17377,
CG11842, CG11841, Daao2, galla-1, exu, bsh, RpS19b, Polr2C, GatC, GLS, PolG2, CG9021, CG5854, Cipc, Abd-B, mei-41, Ankrd49, gwl, conv, TH1, Sps1, Obp99b, Nipped-A, NC2beta, Dup99B,
CrebB, PGS1, CG33791, CG18170, CG13078, CG13077, CG12863, CG12818, CG12104, Bruce, RpS8, His1:CG33834, BBS8, osa, Sf3a1, Pde8, Irc, Col4a1, CG2540, CG11350, Aven, chic, ast, S, CG8314
